# Hyperbiliverdinemia

Organism: Homo sapiens
Source: Orphanet rare diseases and associated genes

Hyperbiliverdinemia is a rare, genetic hepatic disease characterized by the presence of green coloration of the skin, urine, plasma and other body fluids (ascites, breastmilk) or parts (sclerae) due to increased serum levels of biliverdin in association with biliary obstruction and/or liver failure. Association with malnutrition, medication, and congenital biliary atresia has also been reported.

Associated genes (1):
- BLVRA (biliverdin reductase A): disease-causing germline mutation(s), PMID:21278388

Identifier: ORPHA:276405
Parent terms: is a Rare genetic hepatic disease; is a Rare hepatic disease
